# GLMP (glycosylated lysosomal membrane protein)

Organism: Homo sapiens
Source: ChEA3 tissue library, brain
Content: genes co-expressed with the factor in samples of this tissue

Co-expressed genes (300):
SAPCD2P4, CTD-2128F4.1, AC073325.2, UBE2V1P8, SERBP1P2, WI2-2221J1.1, RP11-162I7.2, ANXA5, SPATA19, S100A11, MYL12A, TNFRSF12A, RP11-129H15.1, GRN, CLIC1, GLUD1P4, PFN1, SHC1, EMP3, LAPTM4A, CNN2, TAGLN2, AK3P2, RP11-216P16.6, KRTAP19-5,
AC079807.1, S100A10, CD151, AC016700.6, ARPC1B, ITGB1, LRP10, OSMR, ACTBP12, TXNDC5, FBLIM1, CYBA, ANXA1, TIMP1, PERP, FZD6, RAB34, MYO1C, TLCD2, MMP14, PSMB1, RP4-738P11.3, PPIB, MFAP5, EEF1A1P41,
RP1-144F13.4, WDR1, RHOA, CDCP1, LGALS3, MYD88, MSANTD2P1, PLOD1, BNC1, OSTC, GJD3, MYOF, RHOD, CDKN2A, TRAM1, RP11-430A19.2, REXO2, VCL, SDCBP, MYL6, DSG2, KRT7, TMEM256-PLSCR3, PLIN3, PLOD3,
ICAM1, CD63, TSPO, RP11-368M16.5, RP11-254A17.1, PYGL, CD109, CALU, TMED2, TGFB1I1, SH3BGRL3, PDZK1IP1, S100A16, LAMB1, STXBP2, TMEM79, EVA1B, ATRAID, TNFRSF1A, CAVIN1, PIEZO1, AC010412.1, AC022405.1, EIF6, RHOC,
PSMA4, PXN, PLEKHG4, RP1-273G13.2, TXNRD1, P4HB, JUP, PHPT1, ELK3, ANXA4, MYL9, TUBA1C, TPM4, ANXA2, CTAGE8, PDLIM1, ADAM9, SQOR, SLC4A2, TGFBR2, GSTP1, EHD2, TAX1BP3, RPL8, SERPINH1,
IL31RA, EFEMP2, KDELR3, ITGA5, CTSA, WWTR1, MGAT2, TGM2, TBX3, PAICS, VASP, TRAM2, CREB3L1, B4GALT1, CASP3, PLP2, MYDGF, MPZL1, LGALS1, RCN3, PKP3, PDLIM7, KDELR2, NIBAN2, TOR4A,
F11R, FHL2, PLAU, CDC20, CD164, MTCO3P28, TGFB1, LAMC1, ADGRE5, CAPG, LIMS1, PPP1R14B, CDHR4, CAV2, PDIA6, ATP6V0E1, CLDN7, UNC93B1, CLDN4, PSMA6, TUBB6, SDC4, ITGA3, HMGN2P25, DDOST,
CAST, RP4-654H19.2, SSR3, KRT8P18, UBE2A, FXYD5, CTHRC1, MXRA8, LOXL2, ARF4, PSME2, ITPR3, MVP, MSN, ST14, GPX8, FOXL2, WDR62, SLC25A5P4, SNAI2, MLPH, NFKB2, SRPX2, NPC2, NECTIN2,
DAD1, BCL3, FNDC3B, ERAP2, ACTB, FSTL3, ENAH, IRAK1, MT1B, KRTCAP2, SPOCD1, ATP5MC2, RPS2P5, PDE6G, PALM2AKAP2, SNAP23, DCBLD2, RBX1, LTBP2, ACTN1, API5P2, SUMF2, IQGAP1, CCL23, COLGALT1,
PROCR, SF3B6, FTL, RBBP4, GNG5, TMOD3, MALL, MARVELD1, EIF5A, KLF6, TRIM6, LSR, KRT19, HLA-DMA, RPS16P9, FKBP10, MISP, TCIRG1, PRDX1, CTA-313A17.3, ABCC3, EIF3E, AL137860.1, PLOD2, TNFRSF10D,
ECH1, DTX3L, SYPL1, HSPE1-MOB4, DBI, TPM2, PSMB6, CHP1, MMP2, PDLIM2, CCNG1, TLN1, KCNN4, TMEM82, DBF4B, AREG, TMEM179B, FRMD8, PSMB8, PTTG1IP, GLB1, PYCR1, NNMT, PDIA4, FLII,
RPN1, LPCAT2, NDUFA5P10, RPS3, PRSS23, RP13-461N9.2, ANPEP, GAPDH, POLD4, ZYX, COPZ2, QSOX1, ALKBH2, VAMP5, TPRKB, TRIP10, SVIL, PSMA5, MFAP2, ELF3, SAR1A, RP11-190C22.1, RRAS, PERM1, TACSTD2
